salivary gland cavitation (GO:0060662)
Mus musculus, miEAA, GO Annotations indirect mature

microRNAs (28):
mmu-miR-223-3p, mmu-miR-124-5p, mmu-miR-344e-3p, mmu-miR-324-3p, mmu-miR-210-3p, mmu-miR-669a-3-3p, mmu-miR-425-5p, mmu-miR-410-3p, mmu-miR-17-5p, mmu-miR-590-3p, mmu-miR-1896, mmu-miR-126a-5p, mmu-miR-205-5p, mmu-miR-452-3p, mmu-miR-712-5p, mmu-miR-3085-3p, mmu-miR-129-1-3p, mmu-miR-129-2-3p, mmu-miR-344d-3p, mmu-miR-1948-3p, mmu-miR-669o-3p, mmu-miR-669a-3p, mmu-miR-136-5p, mmu-miR-5101, mmu-miR-3064-5p,
mmu-miR-124-3p, mmu-miR-1912-3p, mmu-miR-30e-5p
